Organism: Sus scrofa
Source: Gene Ontology annotations
Aspect: biological process
Evidence codes: IEA electronic annotation

Genes annotated directly: involved in, IEA (9):
GRIK3, GRM1, GRM2, GRM3, GRM4, GRM5, GRM6, GRM7, GRM8

GO term: adenylate cyclase-inhibiting G protein-coupled glutamate receptor signaling pathway
An adenylate cyclase-inhibiting G protein-coupled receptor signaling pathway initiated by glutamate binding to its receptor, and ending with the regulation of a downstream cellular process.
Identifier: GO:0007196
Synonyms: adenylate cyclase-inhibiting G-protein coupled glutamate receptor signaling pathway; inhibition of adenylate cyclase activity by metabotropic glutamate receptor signaling pathway; inhibition of adenylate cyclase activity by metabotropic glutamate receptor signalling pathway; metabotropic glutamate receptor, adenylate cyclase inhibiting pathway; metabotropic glutamate receptor, adenylyl cyclase inhibiting pathway
Parent terms: is a adenylate cyclase-inhibiting G protein-coupled receptor signaling pathway; is a G protein-coupled glutamate receptor signaling pathway
